# increased transcription from CDRE promoter in response to calcium ion

Organism: Schizosaccharomyces pombe
Source: PomBase single-locus phenotype annotations

A cellular process phenotype observed in the vegetative growth phase of the life cycle in which transcription from a calcineurin-dependent response element (CDRE)-containing promoter is increased following a calcium ion stimulus.

Genes whose perturbation gives this phenotype (14):
- ckb1 (CK2 family regulatory subunit Ckb1): ckb1delta (deletion, reporter gene assay) PMID:21850271
- cmk1 (calcium/calmodulin-dependent protein kinase Cmk1): cmk1delta (deletion, reporter gene assay) PMID:25081204
- did4 (ESCRT-III subunit protein DID4): did4delta (deletion, reporter gene assay) PMID:29856841
- dot2 (ESCRT-II subunit protein Dot2): dot2delta (deletion, reporter gene assay) PMID:29856841
- pek1 (MAP kinase kinase Pek1): pek1-DD (amino_acid_mutation, Overexpression, reporter gene assay) PMID:16928959
- pkd2 (plasma membrane TRP-like calcium ion channel Pkd2): pkd2+ (wild_type, Overexpression, reporter gene assay) PMID:21811607
- pmc1 (P2 type calcium transporting P-type ATPase Pmc1): pmc1delta (deletion, reporter gene assay) PMID:16928959
- prz1 (calcineurin-responsive transcription factor Prz1): prz1+ (wild_type, Overexpression, reporter gene assay) PMID:22496451
- sst4 (ESCRT 0 complex subunit sst4): sst4delta (deletion, reporter gene assay) PMID:29856841
- trp1322 (TRP-like ion channel protein): trp1322+ (wild_type, Overexpression, reporter gene assay) PMID:21811607
- vps20 (ESCRT-III subunit protein VPS20): vps20delta (deletion, reporter gene assay) PMID:29856841
- vps25 (ESCRT-II subunit protein VPS25): vps25delta (deletion, reporter gene assay) PMID:29856841
- vps32 (ESCRT-III subunit protein Vps32): vps32delta (deletion, reporter gene assay) PMID:29856841
- vps36 (ESCRT-II subunit protein VPS36): vps36delta (deletion, reporter gene assay) PMID:29856841

Identifier: FYPO:0001460
Synonyms: increased transcription from CDRE promoter in response to calcium ion during vegetative growth
Parent terms: is a increased transcription during vegetative growth
